Vissers-Bodmer syndrome
Homo sapiens, Alliance of Genome Resources disease annotations

A syndrome that is characterized by global developmental delay with variably impaired intellectual development, speech delay, motor delay, and behavioral abnormalities apparent from infancy and that has material basis in heterozygous mutation in the CNOT1 gene on chromosome 16q21.

Identifier: DOID:0081397
Synonyms: VIBOS
Parent terms: is a autosomal dominant disease; is a intellectual disability; is a syndrome; is a speech disorder
Evidence codes: IAGP association of genotype and phenotype; IEA electronic annotation

Associated genes (1):
- CNOT1 (CCR4-NOT transcription complex subunit 1): implicated via orthology, IEA based on Not1 (Dme) | implicated, IAGP
